GO term: positive regulation of mesodermal cell fate specification
Species: Canis lupus familiaris
Database: Gene Ontology annotations
Description: Any process that activates or increases the frequency, rate or extent of mesoderm cell fate specification.
Identifier: GO:0048337
Synonyms: up regulation of mesodermal cell fate specification; up-regulation of mesodermal cell fate specification; upregulation of mesodermal cell fate specification
Parent terms: is a positive regulation of cell fate specification; is a regulation of mesodermal cell fate specification; is a positive regulation of mesodermal cell differentiation
Regulates: positively regulates mesodermal cell fate specification
Aspect: biological process
Evidence codes: IEA electronic annotation

Genes annotated directly (1):
- WNT3A (Wnt family member 3A): involved in, IEA
